ZNF574 (zinc finger protein 574)
Homo sapiens, ChEA3 tissue library, ovary

Content: genes co-expressed with the factor in samples of this tissue

Co-expressed genes (300):
NOL6, RPAP1, AP000357.4, RP1-95L4.2, PHB1P5, PGAM1P6, GEMIN8P4, SAFB, DDX11L9, MTND1P8, RP11-369G6.2, CKS1BP6, TRIM63, AL365273.1, MLLT6, MTND5P27, RP11-490H24.5, RPL7AP73, RPS10P20, IGLL3P, PGAM1P12, RP11-485M7.1, GPR101, RPL12P30, AZU1P1,
RP11-486O13.3, IGHV3-25, C1DP4, AL356585.1, AL356585.2, RP11-312J18.5, AC000374.1, RP11-46B11.2, RP11-341G5.2, TRAF6P1, CFAP144P2, ARRDC1, PRDX2P2, BRAT1, OR4A48P, PGAM1P10, RP11-464D20.2, PGAM1P9, AC010240.2, NDUFAF4P1, OR7E111P, RP11-52B19.10, RP13-582O9.6, RP11-229P13.27, RP11-325E14.5,
CTD-2102P23.1, SLC19A1, RP11-446E24.4, RP11-77K12.7, BNIP3P27, ENPP7P12, NDE1P2, RP11-757G14.3, HNRNPA1P53, CAV3, GAPDHP70, MAD1L1, RP3-347M6.2, TAF3, TREH, GCNT1P1, MAP1S, CARD8, BNIP3P37, RP11-686D22.7, RP11-386M24.4, CBX1P2, AC092798.2, RP11-409C19.2, MEIG1,
ASMT, SIRPD, MAP1LC3BP1, RGS19, CCDC85C, MEN1, FABP5P11, GIT1, FPGS, ATXN7L1, RBM14, PNLIPP1, KCNK17, RP11-456J20.1, GAPDHP47, AHCYP7, MTCO1P11, HSPBP1, RP11-474D14.2, RP11-113A11.1, RP11-1099M24.7, LL0XNC01-116E7.5, CTD-2248H3.1, RP11-163E9.2, RP11-275F13.3,
NUDT22, DEDD2, CARM1LP, TBX19, FTLP14, RP11-1G11.2, MED16, AC067945.3, RP11-631M6.2, RNF26, PLA2G2C, ARFGAP1, NUDT7, CLPTM1, AP5B1, PABPC1P1, U2AF1, GNPDA2, PITPNM2, KLF4P1, KARS1P3, RP11-455G16.1, RAPGEF1, PTMAP4, SIRT2,
RP11-124D2.7, HGH1, NELFB, HRAS, BAP1, RP11-145E5.5, LL0XNC01-16G2.1, GAPDHP38, RP11-655B23.1, TLE5, NT5DC2, FAM8A6P, CCDC97, AC016894.1, NOSIP, ANKRD13D, RP11-570L14.1, POLD1, TAL1, C1orf159, MYBBP1A, GPR137, TRIM28, MYL4, TMEM201,
NPRL3, KCTD11, GBA1LP, ZNF705D, PRELID1, RBM28, STX16-NPEPL1, ORAI1, RPL5P13, CRTC3, DHX34, TTF1, GRWD1, LRRC45, NEURL4, FAAP100, MED25, RANGAP1, TRMT61A, THAP3, FAM9A, MPZ, CCDC124, MTG1, MCM5,
RGS13, CH507-9B2.4, ZNF787, PTOV1, MTCO1P18, RP3-375P9.2, HSF1, FBXL19, RPS6KA4, KLHL21, ATF4P3, RP11-603B24.1, CDHR3, PTPN23, BRF1, VPS18, MIIP, ZNF784, KBTBD12, POLR3GP1, H2AX, RABL6, RP11-321N4.5, LIG1, IRAK1,
SMTN, C19orf25, SNX8, TBC1D3, TMEM143, CCDC71, PATZ1, PPP5C, B4GALT7, BOP1, C9orf78, INTS11, PPM1G, ACTR5, NCOR2, RTEL1, SMIM21, ZMYND19, SOWAHD, MRPS2, ARHGAP35, ZNF575, ATP13A2, DVL1, SART1,
DMAP1, ZER1, KLHL35, ZNF628, UBE2MP1, ADRM1, TLE1, WDR18, GEMIN4, RP11-192C21.1, CORO1B, FAM86HP, ZC3H3, SORBS3, TUBB4A, ABHD1, ZBTB8OSP2, ZNF418, GGT8P, VAC14, PRKACA, GPS1, YJU2, SLC9A1, LSM10,
TMEM80, RWDD4P2, ERF, TWIST2, CDK11B, AC006116.27, USP17L19, FOXO6, RP11-63K6.1, DGKZ, PDSS1P1, FMNL3, ANKRD16, XRCC3, CSK, AKT1, RP11-249L21.4, DAPK3, RP11-266I3.1, CNNM3, C19orf48P, EGFL7, FZR1, IP6K1, NOC4L,
ATAD3A, BCL9L, RP11-364L4.1, ANXA2R, INTS1, ENG, AP3D1, ATG101, AP2S1, NDST2, RRP1, NDOR1, KMT5C, WFS1, GPS2, FBXW5, RAB40C, GRK2, TRIM46, PIGQ, MAP2K2, ZBTB3, USB1, SETD1A, HCFC1
